Relations of Homo sapiens SLC5A10 in curated interaction databases, through Pathway Commons

SLC5A10 interacts with UBQLN1 (BioGRID) [PMID 33961781]; UBQLN4 (BioGRID) [PMID 33961781].